Organism: Homo sapiens
Source: miEAA, miRTarBase mature

microRNAs (126):
hsa-miR-371a-5p, hsa-miR-200b-3p, hsa-miR-373-5p, hsa-miR-940, hsa-miR-371b-5p, hsa-miR-6870-5p, hsa-miR-1976, hsa-miR-101-5p, hsa-miR-6756-5p, hsa-miR-5010-5p, hsa-miR-6748-5p, hsa-miR-3658, hsa-miR-4728-5p, hsa-miR-887-5p, hsa-miR-4267, hsa-miR-6766-5p, hsa-miR-6787-3p, hsa-miR-382-3p, hsa-miR-548m, hsa-miR-193b-3p, hsa-miR-7111-5p, hsa-miR-665, hsa-miR-873-3p, hsa-miR-3929, hsa-miR-3065-3p,
hsa-miR-6884-5p, hsa-miR-3913-5p, hsa-miR-5698, hsa-miR-508-5p, hsa-miR-498-5p, hsa-miR-544b, hsa-miR-4722-3p, hsa-miR-1292-3p, hsa-miR-1293, hsa-miR-30c-1-3p, hsa-miR-513a-3p, hsa-miR-6867-5p, hsa-miR-6785-5p, hsa-miR-510-5p, hsa-miR-4453, hsa-miR-6769a-5p, hsa-miR-3128, hsa-miR-3200-5p, hsa-miR-7106-5p, hsa-miR-4279, hsa-miR-324-5p, hsa-miR-3622b-3p, hsa-miR-574-5p, hsa-miR-429, hsa-let-7a-5p,
hsa-miR-193a-3p, hsa-miR-149-3p, hsa-miR-4522, hsa-miR-759, hsa-miR-6715a-3p, hsa-miR-595, hsa-miR-766-3p, hsa-miR-7162-3p, hsa-miR-4649-3p, hsa-miR-6751-5p, hsa-miR-892b, hsa-miR-6849-3p, hsa-miR-6888-3p, hsa-miR-3120-5p, hsa-miR-4797-5p, hsa-miR-6808-5p, hsa-miR-4665-5p, hsa-miR-6883-5p, hsa-miR-485-5p, hsa-miR-4525, hsa-miR-3606-3p, hsa-miR-3622a-3p, hsa-miR-7856-5p, hsa-miR-34b-3p, hsa-miR-6089,
hsa-miR-6765-3p, hsa-miR-4703-3p, hsa-miR-363-5p, hsa-miR-5690, hsa-miR-513c-3p, hsa-miR-7109-5p, hsa-miR-6769b-5p, hsa-miR-6513-5p, hsa-miR-4470, hsa-miR-6799-5p, hsa-miR-3613-3p, hsa-miR-6727-3p, hsa-miR-5586-3p, hsa-miR-1827, hsa-miR-200c-3p, hsa-miR-3685, hsa-miR-512-5p, hsa-miR-6745, hsa-miR-3664-3p, hsa-miR-4722-5p, hsa-miR-3664-5p, hsa-miR-6778-3p, hsa-miR-7160-5p, hsa-miR-383-3p, hsa-miR-3165,
hsa-miR-3122, hsa-miR-299-5p, hsa-miR-4695-5p, hsa-miR-942-3p, hsa-miR-6510-3p, hsa-miR-1275, hsa-miR-4483, hsa-miR-4478, hsa-miR-372-5p, hsa-miR-5009-3p, hsa-miR-450a-1-3p, hsa-miR-616-5p, hsa-miR-6747-3p, hsa-miR-30c-2-3p, hsa-miR-3124-3p, hsa-miR-625-5p, hsa-miR-4766-5p, hsa-miR-384, hsa-miR-4723-5p, hsa-miR-4538, hsa-miR-4768-3p, hsa-miR-6788-5p, hsa-miR-6893-5p, hsa-miR-4433a-3p, hsa-miR-649,
hsa-miR-6803-5p

microRNA set: CLPB
